GO0042475 odontogenesis of dentin containing tooth
Homo sapiens, miEAA, miRWalk GO mature

microRNAs (107):
hsa-miR-375-3p, hsa-miR-940, hsa-miR-204-5p, hsa-miR-1226-3p, hsa-miR-335-5p, hsa-miR-10b-5p, hsa-miR-222-3p, hsa-miR-18a-3p, hsa-miR-124-3p, hsa-miR-15a-5p, hsa-miR-494-3p, hsa-miR-1296-5p, hsa-miR-183-5p, hsa-miR-155-5p, hsa-miR-324-3p, hsa-miR-9-5p, hsa-miR-1229-3p, hsa-miR-125b-5p, hsa-miR-296-3p, hsa-miR-215-5p, hsa-miR-181a-5p, hsa-miR-25-3p, hsa-miR-484, hsa-miR-214-3p, hsa-miR-200c-3p,
hsa-miR-140-3p, hsa-miR-92a-3p, hsa-miR-877-5p, hsa-miR-328-3p, hsa-miR-1-3p, hsa-miR-223-3p, hsa-miR-26a-5p, hsa-miR-628-3p, hsa-miR-148a-3p, hsa-miR-30a-5p, hsa-let-7f-5p, hsa-miR-194-5p, hsa-miR-145-5p, hsa-miR-128-3p, hsa-miR-149-5p, hsa-miR-195-5p, hsa-miR-1236-3p, hsa-miR-98-5p, hsa-miR-32-5p, hsa-miR-615-3p, hsa-miR-34a-5p, hsa-miR-296-5p, hsa-miR-326, hsa-miR-146b-5p, hsa-miR-203a-3p,
hsa-miR-181c-5p, hsa-miR-196a-5p, hsa-miR-31-5p, hsa-miR-1180-3p, hsa-miR-320a-3p, hsa-miR-18a-5p, hsa-miR-1301-3p, hsa-miR-146a-5p, hsa-miR-19b-3p, hsa-miR-92b-3p, hsa-miR-181d-5p, hsa-miR-504-5p, hsa-miR-148b-3p, hsa-miR-10a-5p, hsa-miR-302b-3p, hsa-miR-365a-3p, hsa-miR-141-3p, hsa-miR-532-3p, hsa-miR-340-5p, hsa-miR-103a-3p, hsa-miR-16-5p, hsa-miR-7-5p, hsa-miR-101-3p, hsa-miR-186-5p, hsa-miR-339-5p,
hsa-let-7a-5p, hsa-miR-331-3p, hsa-miR-20a-5p, hsa-miR-744-5p, hsa-miR-192-5p, hsa-miR-449b-5p, hsa-miR-671-5p, hsa-miR-449a, hsa-miR-122-5p, hsa-miR-324-5p, hsa-miR-99b-3p, hsa-miR-200a-3p, hsa-miR-21-5p, hsa-miR-19a-3p, hsa-miR-181b-5p, hsa-let-7b-5p, hsa-miR-24-3p, hsa-miR-361-5p, hsa-miR-769-3p, hsa-miR-17-5p, hsa-miR-26b-5p, hsa-miR-338-3p, hsa-let-7d-5p, hsa-miR-93-5p, hsa-miR-221-3p,
hsa-miR-193b-3p, hsa-miR-15b-5p, hsa-miR-455-3p, hsa-miR-140-5p, hsa-miR-197-3p, hsa-miR-23b-3p, hsa-miR-378a-3p
